Kinase: STK26 (serine/threonine kinase 26)
Species: Homo sapiens
Database: KEA3, prePPI library
Content: binding partners predicted by PrePPI

Interacting proteins (445):
MAPK14, HSPA8, PRKAA1, CCT6A, PPP2R1B, DAPK3, ROCK2, CEP76, RPL6, PLS3, PSKH1, FGFR1, FGFR3, MAP4K2, STK38, PSIP1, ANKRD49, RPS6KA1, SRPK1, CDC42BPA, RAD23B, DDX3Y, VAV3, DDX3X, HNRNPH3,
CAMK2G, TRAF6, TLK2, HNRNPR, PKN2, GSK3B, EPHA4, LIMK1, PLK4, CSNK2A3, ITK, CAMK1, TNIK, STRN, CTR9, PLK1, ESYT2, TAOK3, VAV1, SLC25A41, BRCA1, DYRK4, GRK2, FGFR2, SLMAP,
EP300, SYNCRIP, LMTK2, CAMKK2, CDK16, STYK1, MAK, ASNS, CSNK2A2, CDK6, JAK2, GRK1, HSP90AB1, RPS13, CDK3, RPL24, SRPK2, PPP1CC, IKZF3, RPL35, EPHB1, CSNK2A1, RIPK2, STRN4, PRKAR2A,
SYK, SCYL2, PPP2R1A, ERBB3, CDK17, CIT, MYO1E, YWHAB, CDK1, RPL18A, RPL26, SIKE1, HSPA1L, PRKACA, RPS6KC1, ESR1, GRK6, MAP3K8, RPL36A, STK26, CASP8AP2, PIM2, TTK, MOB4, ROR1,
RPL36AL, PTPN11, TTC4, HIPK3, UHMK1, STRN3, PRKACB, RPL27, POMK, NOTCH1, CSNK1D, FUS, CILK1, NEK9, MAST4, CLK4, UBE2D2, PIM1, LCK, RASA1, PRKAB1, DYNLL1, AURKB, PRP4K, TAOK2,
VRK3, WNK2, MBP, NDUFAF1, BTK, CSNK1G3, CHUK, MAPK1, PDCD10, IKBKE, SGK1, MAPKAPK2, STK3, DYRK2, MAPK6, RAD21, FGFR1OP2, CDK13, RAF1, MARK4, TRIB2, NEK3, CIP2A, PAK1, PRKX,
APP, CUL3, CDK4, MYC, CTTNBP2NL, HIPK1, MAPK13, MERTK, STRIP2, CAMK1D, MAP3K4, BMPR2, BARD1, MAGIX, TRIB3, CDKN2A, MARK2, ATM, MAPK8, RPS11, RPL7A, EGFR, LRRK2, TRAF3IP3, PASK,
MOS, RPS2, MAP4K1, PDCD6IP, KIT, TAOK1, CSNK1A1, CDKL1, BUB1B, HNRNPA1, CDC42BPB, PKM, NONO, PRSS3, PAK3, PDPK1, ISOC1, ACVR2B, CHEK1, MAPKAPK5, PRKCD, ROCK1, MAPK3, TBCK, BMX,
EIF2AK3, RPS23, SCPEP1, CTTNBP2, PTPA, HNRNPU, LATS1, NEDD4, GTPBP4, SRC, DCTN1, CDK9, PBK, HNRNPF, RPS16, PLK3, RPL23A, HSPH1, RBBP7, KSR1, NEK2, PIM3, ULK4, MELK, CLK2,
PPP1CB, LYN, CAPN2, BUB1, SLC25A5, EZR, RPL17, PRKCH, SLC25A6, YWHAQ, STK4, CDKL2, PSMD1, TUBB3, MAP2K7, STK32B, PNCK, SIN3A, XPO1, STK40, TRIB1, AKT3, PRKAR1A, BAG3, IKBKB,
STX3, TBCB, DDR2, STK17B, PAICS, MCTS1, CREB1, SIK2, RPL22, PRKCA, TWF2, ELAVL1, HSPA6, PRKD3, STAT1, NEK11, RPS6KB1, LIMK2, TSSK3, MAP3K7, HSP90AA1, PRKACG, PRKDC, CCNB1, TLK1,
HMGB1, SOX2, PDIA4, HNRNPH2, RYK, HCK, SLK, IGF1R, CUL1, MAP2K4, RPL27A, MAP3K21, OGFOD1, RPS6, SUMO2, RPS3, HSPA4, RHOA, MASTL, KALRN, PRKCI, BMPR1A, DDR1, CSNK1E, STRIP1,
UBXN1, EPHA1, PRKG2, CASP3, NIM1K, GRK5, CDK12, NTRK2, MAPK10, CDK7, PSME3, RPS6KA3, HDAC1, SPTBN1, STAT3, PPP2CB, IRAK1, ABI1, HNRNPC, SIK3, HNRNPA2B1, RPS4X, TUBB, CSNK1G1, CDKL3,
CEP152, SLC25A4, SMAD3, EIF2AK2, STK38L, STK32C, GSK3A, PAK2, MAP2K3, FGFR4, STRADA, TFG, PGCKA1, GOLGA2, RPS27A, ING4, CSK, ATIC, GNB1, SGK3, MAP4K5, CDK2, NLK, NEK1, AKT1,
BRAF, PPP2CA, DYRK1A, RPS6KB2, OXSR1, CAP1, ACTN1, RPL7, ERBB2, MAP2K2, MAP3K2, MAP4K3, CAB39L, FRK, RPL22L1, TUBB4B, DAPK1, ACVR1C, UBE2D1, CAB39, MAP3K10, PRKCZ, JAK1, TEPSIN, RPS3A,
CDC42BPG, NUAK2, ACVR1, HSPA5, DDX5, PRKCB, TGFBR2, BMPR1B, PDIK1L, MAP3K3, TXK, GRB14, IRAK4, YWHAE, MAP2K6, SEC61A1, VCP, GRK7, PLPBP, MAP3K5, MARK1, WASL, MAP2K1, MAPRE1, CDK11A,
PRKCQ, FGR, PXK, YWHAZ, ABL2, SLC25A31, TRIM28, PTMA, PRKD1, CLK3, RIOK1, RPL9, RPS6KA6, HNRNPH1, NEK4, EIF2S2, COQ8A, YES1, MAP4K4, DCLK3, TRIM27, NEK6, MAP3K1, CTNNB1, STK25,
MINK1, TNK2, EPHB2, RPS17, NEK7, PRKCE, RPS8, CDK8, MAPK9, AURKA, PTK2B, SUMO1, WEE1, CAPNS1, RPS14, CHEK2, MAST3, STK24, TGFBR1, RPL12
